autosomal dominant isolated macrothrombocytopenia 2
Danio rerio, Alliance of Genome Resources disease annotations

A thrombocytopenia that is characterized by the finding of low platelet numbers and abnormally large platelets with irregular shapes that has material basis in heterozygous mutation in the TUBA8 gene on chromosome 22q11.

Identifier: DOID:0060995
Synonyms: Isolated Macrothrombocytopenia 2, Autosomal Dominant; MACTHC2; TUBA8-RELATED CONDITION
Parent terms: is a autosomal dominant disease; is a Isolated Macrothrombocytopenia
Evidence codes: IEA electronic annotation

Associated genes (1):
- tuba4l (tubulin, alpha 4 like): implicated via orthology, IEA based on TUBA8 (Hsa)
